Potassium Cycling in the Inner Ear (Congenital Deafness)
Homo sapiens, Enrichr library Elsevier Pathway Collection

Set type: genes taking part in a curated pathway
Resource: http://www.transgene.ru/disease-pathways/

Genes (24):
KCNQ4, SLC12A2, LHFPL5, KCNE1, KCNQ1, GJB6, SLC12A6, TMIE, ATP2B2, GJB3, SLC12A7, KCNJ10, GJB2, KCNMA1, CLCNKB, CLCNKA, P2RX2, ATP1A1, TMC2, ATP2B1, TMC1, PCDH15, TRPC1, BSND
